# T cell mediated cytotoxicity (GO:0001913)

Organism: Rattus norvegicus
Source: miEAA, GO Annotations indirect mature

microRNAs (2):
- rno-miR-21-3p
- rno-miR-499-5p
